cell proliferation in forebrain
Mus musculus, Gene Ontology annotations

The creation of greater cell numbers in the forebrain due to cell division of progenitor cells.

Identifier: GO:0021846
Parent terms: is a neural precursor cell proliferation; part of forebrain development
Child terms with annotated genes: neuroblast division in subventricular zone (4); forebrain ventricular zone progenitor cell division (6); subpallium cell proliferation in forebrain (2); pallium cell proliferation in forebrain (1); interkinetic nuclear migration (10)
Aspect: biological process
Evidence codes: IDA direct assay; IEA electronic annotation; IMP mutant phenotype; ISO sequence orthology

Genes annotated directly (18):
- Arx (aristaless related homeobox): acts upstream of or within, IMP (occurs in olfactory lobe) PMID:15677725
- Disc1 (disrupted in schizophrenia 1): involved in, IMP PMID:20624590
- Dixdc1 (DIX domain containing 1): involved in, IMP PMID:20624590
- Emx2 (empty spiracles homeobox 2): acts upstream of or within, IMP (occurs in forebrain) PMID:10729342
- Fabp7 (fatty acid binding protein 7, brain): acts upstream of or within, IMP (occurs in dentate gyrus) PMID:18001149; IMP (occurs in hippocampus) PMID:18001149
- Fgf8 (fibroblast growth factor 8): acts upstream of or within, IMP PMID:16613831
- Hmga2 (high mobility group AT-hook 2): acts upstream of or within, IMP (occurs in brain ventricular layer) PMID:18957199; IMP (occurs in brain subventricular zone) PMID:18957199
- Kif14 (kinesin family member 14): involved in, IMP PMID:23308235
- Lhx5 (LIM homeobox protein 5): acts upstream of or within, IMP (occurs in hippocampus) PMID:10325223
- Ncor2 (nuclear receptor co-repressor 2): acts upstream of or within, IMP (occurs in cerebral cortex) PMID:17928865
- Nfib (nuclear factor I/B): involved in, IMP PMID:27965439
- Nfix (nuclear factor I/X): involved in, IDA PMID:27965439; IMP PMID:27965439
- Ngf (nerve growth factor): involved in, ISO
- Six3 (sine oculis-related homeobox 3): involved in, IMP PMID:18694563
- Wnt3a (WNT family member 3A): involved in, IDA PMID:12843296
- Wnt7a (WNT family member 7A): involved in, IEA; ISO
- Wnt7b (WNT family member 7B): involved in, IDA PMID:12843296
- Zeb2 (zinc finger E-box binding homeobox 2): acts upstream of or within, IMP PMID:17644613

Further genes annotated to more specific terms (22):
- Akna (AT-hook transcription factor)
- Cep120 (centrosomal protein 120)
- Ckap2l (cytoskeleton associated protein 2-like)
- Dct (dopachrome tautomerase)
- Dock7 (dedicator of cytokinesis 7)
- Fgfr1 (fibroblast growth factor receptor 1)
- Fgfr2 (fibroblast growth factor receptor 2)
- Gabrb3 (GABRB3, gamma-aminobutyric acid type A receptor subunit beta 3)
- Gli3 (GLI-Kruppel family member GLI3)
- Hhex (hematopoietically expressed homeobox)
- Hook3 (hook microtubule tethering protein 3)
- Igf2bp1 (insulin-like growth factor 2 mRNA binding protein 1)
- Kif1a (kinesin family member 1A)
- Numb (NUMB endocytic adaptor protein)
- Numbl (numb-like)
- Pax6 (paired box 6)
- Pcm1 (pericentriolar material 1)
- Pou3f2 (POU domain, class 3, transcription factor 2)
- Pou3f3 (POU domain, class 3, transcription factor 3)
- Tacc1 (transforming, acidic coiled-coil containing protein 1)
- Tacc2 (transforming, acidic coiled-coil containing protein 2)
- Tacc3 (transforming, acidic coiled-coil containing protein 3)
